Organism: Homo sapiens
Source: MSigDB 2026.2.Hs, GO biological process

Members (9):
CAPN3, CTNNB1, FSCB, GNL3L, MAGEA2, MAGEA2B, PARK7, PIAS3, RELA

Gene list: GOBP_NEGATIVE_REGULATION_OF_PROTEIN_SUMOYLATION
negative regulation of protein sumoylation
Exact source: GO:0033234
